microRNA set: Calm1
Species: Rattus norvegicus
Database: miEAA, miRTarBase mature

microRNAs (3):
- rno-miR-1-3p
- rno-miR-181d-3p
- rno-let-7a-5p
